Organism: Homo sapiens
Source: Enrichr library Azimuth 2023
Set type: marker genes of a cell type
Resource: https://azimuth.hubmapconsortium.org/

Genes (9):
FCRL3 PARP1 PRDX1 BPNT1 RGS13 PRDX6 MARCKSL1 H3-3A SEMA4A

Gene list: Tonsil-L2-LZ-BCL2A1 Neg
